pm6
Caenorhabditis elegans, Alliance of Genome Resources curated wild-type expression

sixth pharyngeal muscle cell layer

Identifier: WBbt:0003724
Parent terms: is a pharyngeal muscle cell; part of terminal bulb
Child terms with annotated genes: pm6VR (3); pm6VL (1)

Genes expressed here (47):
- eat-5 (Innexin eat-5): (Nematoda Life Stage, in situ reporter) PMID:19621339
- grl-11 (Ground-like domain-containing protein): (Nematoda Life Stage, in situ reporter) PMID:17076889
- elt-4 (putative transcription factor elt-4): (Nematoda Life Stage, in situ reporter) PMID:14573471
- W05B10.4 (Ras-associating domain-containing protein): (Nematoda Life Stage, in situ reporter) PMID:11997343
- nas-15 (Zinc metalloproteinase nas-15): (Nematoda Life Stage, in situ reporter) PMID:20109220
- daf-12 (Nuclear hormone receptor HR3;Nuclear hormone receptor family member daf-12): (Nematoda Life Stage, in situ reporter) PMID:11072073
- sap-49 (Splicing factor 3B subunit 4): (Nematoda Life Stage, in situ reporter) PMID:9875223
- idpb-1 (Intrinsically Disordered Protein, class B): (Nematoda Life Stage, in situ reporter) PMID:20623595
- cdr-4 (CaDmium Responsive): (Nematoda Life Stage, in situ reporter) PMID:18177893
- F54C9.7 (uncharacterized protein): (Nematoda Life Stage, in situ reporter) PMID:11997343
- ooc-5 (Torsin-like protein): (Nematoda Life Stage, in situ reporter) PMID:24098140
- idpb-3 (Intrinsically Disordered Protein, class B): (Nematoda Life Stage, in situ reporter) PMID:36259463
- cua-1 (P-type Cu(+) transporter): (Nematoda Life Stage, in situ reporter) PMID:9862443
- inx-8 (Innexin-8): (Nematoda Life Stage, in situ reporter) PMID:19621339
- itr-1 (Inositol 1,4,5-trisphosphate receptor itr-1): (Nematoda Life Stage, in situ reporter) PMID:10499793
- lam-3 (Laminin subunit alpha lam-3): (Nematoda Life Stage, in situ reporter) PMID:12783803
- anmt-2 (Nicotinamide N-methyltransferase): (Nematoda Life Stage, in situ reporter) PMID:11997343
- sulp-3 (Sulfate permease family protein 3): (Nematoda Life Stage, in situ reporter) PMID:15814591
- cfi-1 (AT-rich interactive domain-containing protein cfi-1): (Nematoda Life Stage, immunohistochemistry) PMID:11959845
- inx-7 (Innexin;Innexin-7): (Nematoda Life Stage, in situ reporter) PMID:19621339
- smp-2 (Sema domain-containing protein): (Nematoda Life Stage, in situ reporter) PMID:11959817
- gly-11 (Putative polypeptide N-acetylgalactosaminyltransferase 11): (Nematoda Life Stage, in situ reporter) PMID:24098140
- R05G6.10 (Ras-GEF domain-containing family member 1B;Ras-GEF domain-containing protein): (Nematoda Life Stage, in situ reporter) PMID:24098140
- lev-11 (Levamisole resistant protein 11;Tropomyosin;Tropomyosin isoforms a/b/d/f;Tropomyosin isoforms c/e): (Nematoda Life Stage, in situ reporter) PMID:11676537
- let-60 (Ras protein let-60): (Nematoda Life Stage, in situ reporter) PMID:9533963
- inx-11 (Innexin;Innexin-11): (Nematoda Life Stage, in situ reporter) PMID:19621339
- F01F1.2 (COX assembly mitochondrial protein): (Nematoda Life Stage, in situ reporter) PMID:11997343
- inx-14 (Innexin-14): (Nematoda Life Stage, in situ reporter) PMID:19621339
- ckb-3 (Putative choline kinase B3): (dauer larva Ce, in situ reporter) PMID:30827916
- gap-2 (Ras GTPase-activating protein gap-2): (Nematoda Life Stage, in situ reporter) PMID:9619631
- srab-4 (Serpentine Receptor, class AB (Class A-like)): (Nematoda Life Stage, in situ reporter) PMID:15618405
- aex-2 (G-protein coupled receptor aex-2): (Nematoda Life Stage, RNA in situ) PMID:7581456
- nas-6 (Metalloendopeptidase;Zinc metalloproteinase nas-6): (Nematoda Life Stage, in situ reporter) PMID:38105444
- inx-6 (Innexin-6): (Nematoda Life Stage, in situ reporter) PMID:19621339
- eat-20 (Abnormal pharyngeal pumping eat-20): (Nematoda Life Stage, in situ reporter) PMID:10655217
- inx-9 (Innexin): (Nematoda Life Stage, in situ reporter) PMID:19621339
- ser-2 (G-protein coupled receptors family 1 profile domain-containing protein;Tyramine receptor Ser-2): (Nematoda Life Stage, in situ reporter) PMID:14568548
- pezo-1 (Piezo-type mechanosensitive ion channel component 1): (Nematoda Life Stage, in situ reporter) PMID:35100363
- inx-10 (Innexin;Innexin-10): (Nematoda Life Stage, in situ reporter) PMID:19621339
- inx-2 (Innexin-2): (Nematoda Life Stage, in situ reporter) PMID:19621339
- inx-3 (Innexin-3): (Nematoda Life Stage, in situ reporter) PMID:19621339
- F10C2.5 (alpha-1,2-Mannosidase): (Nematoda Life Stage, in situ reporter) PMID:35192599
- K05B2.2 (RAB6-interacting golgin;Ras-associating domain-containing protein): (Nematoda Life Stage, in situ reporter) PMID:24098140
- hum-7 (Unconventional myosin-IXa-like): (adult Ce, expression assay) PMID:30389847; (larva Ce, expression assay) PMID:30389847
- cbs-1 (Cystathionine beta-synthase cbs-1): (Nematoda Life Stage, in situ reporter) PMID:22240119
- sup-37 (C2H2-type domain-containing protein): (Nematoda Life Stage, in situ reporter) PMID:22542967
- oig-4 (Immunoglobulin domain-containing protein oig-4): (Nematoda Life Stage, in situ reporter) PMID:21252855

Further genes annotated to more specific terms (3):
efn-2, nlp-8, pnc-1
